Organism: Homo sapiens
Source: Probes & Drugs

Targets (7):
- MAPK1 (mitogen-activated protein kinase 1): biochemical pActivity 4.9
- HTT (huntingtin): biochemical pActivity 4.95
- SMN1 (survival of motor neuron 1, telomeric): biochemical pActivity 5.2
- DYRK1A (dual specificity tyrosine phosphorylation regulated kinase 1A): biochemical pActivity 5.57
- LMNA (lamin A/C): biochemical pActivity 5.15
- MAPT (microtubule associated protein tau): biochemical pActivity 4.7
- RORC (RAR related orphan receptor C): biochemical pActivity 4.97

Compound: IQ-1
